Organism: Homo sapiens
Source: miEAA, NPInter mature

microRNAs (1):
hsa-miR-615-3p

microRNA set: HIST2H2AB
